# Highly expressed in Smooth muscle cell esophagus

Organism: Homo sapiens
Source: miEAA, Cellular miRNAome Highly expressed mature

microRNAs (12):
hsa-miR-127-3p, hsa-miR-92a-3p, hsa-miR-26a-5p, hsa-miR-21-5p, hsa-miR-222-3p, hsa-let-7f-5p, hsa-miR-22-3p, hsa-miR-30a-5p, hsa-miR-143-3p, hsa-let-7a-5p, hsa-miR-99b-5p, hsa-miR-100-5p
